Disease: congenital secretory sodium diarrhea 8
Species: Homo sapiens
Database: Alliance of Genome Resources disease annotations
Description: A secretory diarrhea that has material basis in homozygous or compound heterozygous mutation in the SLC9A3 gene on chromosome 5p15.
Identifier: DOID:0060777
Synonyms: congenital sodium diarrhea; CSD; DIAR8; SLC9A3-RELATED CONDITION
Parent terms: is a secretory diarrhea; is a autosomal recessive disease; is a congenital diarrhea
Evidence codes: IAGP association of genotype and phenotype

Associated genes (1):
- SLC9A3 (solute carrier family 9 member A3): implicated, IAGP
